# regulation of fibroblast apoptotic process

Organism: Homo sapiens
Source: Gene Ontology annotations
Aspect: biological process
Evidence codes: IMP mutant phenotype

Any process that modulates the frequency, rate or extent of fibroblast apoptotic process.

Genes annotated directly (1):
- IER3IP1 (immediate early response 3 interacting protein 1): involved in, IMP PMID:21835305

Further genes annotated to more specific terms (10):
STK17B, TP63, STK17A, PRDM11, GAS6, BCL2L11, MIR24-1, BTG1, SFRP1, MIR181B1

Identifier: GO:2000269
Parent terms: is a regulation of apoptotic process
Regulates: regulates fibroblast apoptotic process
Child terms with annotated genes: negative regulation of fibroblast apoptotic process (3); positive regulation of fibroblast apoptotic process (8)
